GO term: D-ribose catabolic process
Species: Saccharomyces cerevisiae S288C
Database: Gene Ontology annotations
Description: The chemical reactions and pathways resulting in the breakdown of D-ribose (ribo-pentose).
Identifier: GO:0019303
Synonyms: D-ribose breakdown; D-ribose catabolism; D-ribose degradation
Parent terms: is a D-ribose metabolic process; is a pentose catabolic process
Aspect: biological process
Evidence codes: IEA electronic annotation; IMP mutant phenotype

Genes annotated directly (1):
- RBK1 (putative ribokinase): involved in, IMP PMID:28921561; IEA
